Organism: Homo sapiens
Source: ChEA3 tissue library, innate immunity
Content: genes co-expressed with the factor in samples of this tissue

Co-expressed genes (300):
ALOX15P2, SPACA7, RP1-72A23.3, RP1-138B7.4, CLDN9, FCF1P5, TPTE2P6, AC096775.2, AC093698.1, CTD-2301A4.1, CYCSP27, RP11-133L14.2, AC055733.1, OR10G3, RP13-483F6.2, AC092638.2, RP11-758G22.1, CYCSP48, AC092106.2, RP11-104C4.6, ATP6V1G1P6, CYCSP1, RP11-51L5.3, METTL24, RP1-19N1.1,
RP11-497J7.2, RP5-890O15.3, CYCSP38, ADIPOR1P2, TXNL1P1, RP11-493E3.1, RP1-128O3.5, GPR142, RP11-613G13.1, MTND4LP5, INCA1, ARF4P4, SEPTIN12, RP11-118D22.3, CH17-39B16.2, RP11-696L21.2, RP11-422P24.9, RPS2P52, PKMP3, RP11-404K5.1, RPL34P1, RP1-152L7.9, SPAG11B, RPS4XP15, RPL22P11,
RP11-509P12.1, PGPEP1L, RP11-697E2.9, RAP1BP3, RP11-804H8.5, AC012066.1, RPL35P4, PGAM1P12, COX6B1P1, AC114776.1, RPL30P7, RPL31P7, TRIM50, RP11-810O3.2, DAZAP2P1, RP11-366L18.1, RP3-406A7.3, NPM1P41, CTC-448F2.3, ANKRD65, TNNT3, RP1-95L4.3, RP11-264F23.1, RPL29P12, NUDT17,
RP11-291L19.1, AC013439.4, GAB3, AC006014.8, PPIAP25, AC114755.4, TCAP, UBBP3, SETD6, SAP25, OR6M1, XAB2, AC010878.3, C1QTNF12, AC104076.2, DOC2A, TRIM74, AC005255.3, SNORC, ATG4B, SURF2, AC005154.8, FAM133CP, CCNJP2, NPFF,
PPIAP29, GOT2P2, RP11-793H13.10, PUSL1, RPL10P14, AC005488.11, KNG1, FXYD5, CTD-2267D19.4, RP11-51F16.8, INTS5, XPNPEP2, RPS2P32, MAP2K2, HNRNPA1P11, CLVS1, TMEM234, RP11-274B18.3, RP11-402P6.15, TMEM86B, SERPINB11, ADAMTS7P1, GHRL, GIPR, PQBP1,
STARD10, DRC2, HERC2P10, RP11-165H4.2, CCDC152, METTL22, RPS4XP16, ASCC2, RP11-295P9.2, PPIAP30, RP11-43D4.2, RP11-490K7.4, ZNF575, NENF, RP11-435I10.4, ZNF580, FTOP1, ELMO3, WASHC1, PSMG3, RPS19P1, RP11-678D18.1, RP11-109P14.8, TFPT, RP11-111F16.2,
FAAP20, TEX29, ACER1, ZNF799, TMUB1, RP3-336K20__B.2, ENDOV, ESRP1, EIF1AD, BGLAP, ARHGAP19-SLIT1, RP11-140L24.3, DRC12, ENPP3, RPS3AP50, RP4-583P15.15, CAPN12, PRR29, TMCO2, TMEM265, NDUFB11, EGLN2, CD320, AP003419.11, IGFLR1,
CTC-539A10.7, DNASE1L2, ABCG5, EEF1D, ZFAND2B, USE1, DUXAP7, RP11-710M11.1, ADAT3, TMEM233, RPLP1P11, MUSTN1, HNRNPA1P34, SIRT6, PLAC8L1, C1orf50, PHKG1, KRTAP9-6, TMEM200B, CCDC12, IFITM10, GAPDHP64, MRNIP, CCDC60, RP13-512J5.1,
ARFGAP1, RAPSN, ARMC7, TMEM222, LY6G5B, ZNF444, ZCWPW1, GNB1L, WASH7P, WASH3P, CRYGS, LASP1NB, SPDYE20P, WASH4P, PYY2, TRPC2, CST3, UBA52, ATP5F1D, RPL7P12, COX6B1, CFD, SF3A2, ZSCAN5A, BRMS1,
RNASEK-C17orf49, MRPL58, TEDDM1, BNIP3P37, RPL24P2, CST6, NOXA1, TPGS1, UBL5P2, MZT2B, BCL7C, PHPT1, AC007163.1, ZNF41, CAVIN2, POLR2L, CLASRP, ANKDD1A, FANCD2OS, NSUN5P2, WASH6P, PRR14, CXXC1, DUSP23, CLEC3B,
JMJD8, SULT1A3, FOXH1, NDUFA11, RP11-434D12.1, PMFBP1, RPS28, EEF1GP5, RPL31P61, OVCH2, CEMP1, ARSL, CD1C, COMMD7, FKBP2, NOSIP, UBALD2, WASH2P, SPATA3, SLC66A1, UCK1, ZFPM1, ZFP92, CCM2, MMACHC,
TMEM79, NDUFS6, GDPD3, NDUFA13, CTD-2192J16.22, RP11-288G3.4, GLYATL1P1, YTHDF2, LAGE3, EVA1B, PKIB, HNRNPA1P47, DHX34, SCX, MRPL20, CTD-2369P2.12, MFSD6L, ASPSCR1, CPTP, C2orf42, RP11-315D16.2, CTD-2290C23.2, LIN37, MRPL54, ELOB

Transcription factor: MEF2B (myocyte enhancer factor 2B)
